ZFP90 (ZFP90 zinc finger protein)
Homo sapiens, ChEA3 tissue library, cervix

Content: genes co-expressed with the factor in samples of this tissue

Co-expressed genes (300):
RP11-248C1.3, ASXL3, TRIL, PRKG1, CLVS2, GLUD2, LMOD1, IQUB, SSPN, FAM90A26, IGSF22, ABCB4, CA3, ERLEC1P1, THBS4, ARSL, NEFL, RAI2, PRICKLE2, CD27, GDF7, ADH1A, RP11-266K4.1, RP11-204M4.2, FXYD6,
REP15, YTHDF3, TPTE2P1, CLSTN2, CCDC181, CILP, DPYS, OR10AB1P, RP11-301M17.1, RIMBP2, PTCHD3P1, TNNI3K, TEX26, RP11-848P1.9, RP11-748H22.1, AC010547.9, ZCCHC18, DES, TRIM26BP, TP53TG3D, RP11-903H12.5, NTF3, RP6-24A23.6, RPSAP41, ACSM1,
UBE2Q2P16, TEX21P, FIGNL2, RP11-453E17.3, EVX1, SMIM10L2A, RP11-1223D19.2, RP11-211N8.3, WEE2, LINC02881, SBSN, FAM90A1, ACSM5, UGT2B7, RP11-522B15.6, HSD3BP5, OR2C3, DEFB109D, PLAC9, CDX1, RP11-262H14.11, GUCY2C, TDH, CYP4F25P, LCE3D,
ADAMTS19, RP11-182J1.14, TSPEAR, ADH1C, ZNF729, H3-7, RNASE4, OR2A1, KIZ, RP11-119J18.1, GPAA1P1, HMGN2P15, RFLNA, AC055876.1, CTD-2666L21.1, SPTLC1P1, DDIT4L, RP11-113C12.4, RP11-73B2.6, ETNK2, OR7E101P, RASA4DP, RP13-33H18.1, CSPG4P5, OR5BA1P,
PGBD4P3, ERICH6, ZNF705A, RP11-369J21.13, RP11-307N16.6, RP11-553K23.2, AC244489.1, GXYLT1P4, CFAP47, RP11-100G15.10, AC007875.2, LGR5, FAM90A2P, DIRC3, BMS1P21, DEFB109A, FGF14, CH17-13I23.3, CDR1, LAMP5, RP11-885B4.2, BBOF1, ZCCHC12, H3P4, TPBGL,
DEFB109B, AC096579.13, AC090958.5, UBE2Q2P6, GLUD1P6, CYP2G1P, DLGAP2, RP11-844P9.2, FER1L6, INHCAP, GCSHP3, MIPEPP3, TRBV27, ANKRD62P1, RP11-15B24.3, UBE2Q2P11, RP11-508N22.9, SCAMP1, AC093724.2, MYCN, PTP4A1P6, CLDN34, MGAM2, RAB44, RP11-65B7.2,
FXYD6-FXYD2, NUS1P2, SYT14P1, ACOT6, CTD-2313N18.7, UGT2A3, IDSP1, ACR, PPP1R2P2, TMEM238L, RP11-433C9.3, RP11-303G3.6, IQSEC3, MRPL35P3, MUC22, GS1-259H13.13, RP11-141C7.2, ADAD2, GPR79P, ZNF727, MRPL42P4, GLUD1P2, CTD-2285G11.1, SEC16B, PKHD1L1,
SMIM10L2B, CTD-2547E10.6, RP1-131F15.2, AC023908.1, RP11-481L19.3, LINC02572, OR52V1P, FAM187B2P, RP11-382B18.5, GOLGA8M, REG3A, XKR7, MTTP, ACSM5P1, CADM3, OR2A20P, RP11-206L10.8, IGKJ1, RPL23AP49, IGKJ4, RSU1P3, PRSS2, SAA2-SAA4, ANTXRLP1, PRSS51,
FAM90A12, PPP1R2P1, SFTA2, SHISA6, RP11-404P21.9, RP11-403I13.9, IGKJ2, RP13-210D15.4, PGAM2, RP11-478C6.2, AC016582.2, RP11-89K11.1, AL365273.1, CCDC196, RP11-340E6.1, OR5BT1P, TRGV1, RP5-937E21.8, LDC1P, RP11-96C23.11, RP11-236F9.2, TMC3, MUCL3, NRXN1, KRT1,
RP11-741G21.1, FAM3D, PNOC, LINC03124, CCDC179, RNF186, AC004381.8, RP11-574E24.3, SIGLEC6, TRGV2, RP13-210D15.9, KRTDAP, CAPN3, PPP1R2B, CEACAM20, TSSK1B, FXYD2, AP002884.2, FMO2, RP11-98L12.2, RP11-166N6.3, SAA1, SMURF2P1, GRM5, OR5BK1P,
RP13-228J13.10, SPDYE18, RP11-505K9.4, KRT2, DSG1, FAM91A3P, CYP4F24P, AC005779.2, UBE2L4, CRNN, HMGN2P38, RP11-81A22.5, AC108938.5, PFN1P8, HCG22, PFN1P4, OR52H2P, AC144568.4, RP1-172N19.1, FAM238A, GJA5, RTL1, AC131097.4, PARP4P3, HMGN2P27,
AC130709.1, RP11-1036E20.7, RP11-672F9.1, ADAM20P1, RP11-402G3.5, PAH, TBC1D26, MBL3P, AC213203.1, RP11-403I13.4, PFN1P10, RP11-481L19.2, TMEM191A, SPINK7, RP11-1223D19.1, AC018735.1, RP11-690I21.3, RP11-613H2.1, PFN1P3, HNRNPA1P62, RP11-848G14.2, PRAC2, TMEM191B, OR6F1, RP11-343C2.7
